# QUINESTROL

Organism: Homo sapiens
Source: DSigDB
Evidence: approved drug, PubChem bioassay activity

Targets (11):
- AR (androgen receptor): Ratio Potency (uM) 7.2777 uM
- ATXN2 (ataxin 2): Potency 31.6228 uM
- CFTR (CF transmembrane conductance regulator): AC50_uM 3.31 uM
- ESR1 (estrogen receptor 1): Potency 0.0668 uM; Potency 0.674 uM; Ratio Potency (uM) 1.29291 uM
- ESR2 (estrogen receptor 2)
- GMNN (geminin DNA replication inhibitor): Potency 13.3359 uM
- IDH1 (isocitrate dehydrogenase (NADP(+)) 1): Potency 16.3601 uM
- ITGA4 (integrin subunit alpha 4)
- NR3C1 (nuclear receptor subfamily 3 group C member 1)
- PAFAH2 (platelet activating factor acetylhydrolase 2)
- TDP1 (tyrosyl-DNA phosphodiesterase 1): Potency 8.1995 uM; Potency 9.2 uM; Potency 13.3359 uM
